Organism: Homo sapiens
Source: HGNC gene groups

Cation sperm associated (4):
- CATSPER1 (cation channel sperm associated 1)
- CATSPER2 (cation channel sperm associated 2)
- CATSPER3 (cation channel sperm associated 3)
- CATSPER4 (cation channel sperm associated 4)

Two pore segment (2):
TPCN1, TPCN2

Voltage-gated channel subunits (26):
CACNA1I, CACNG7, CACNA1B, CACNA2D3, CACNA1H, CACNG6, CACNG2, CACNG4, CACNB2, CACNA1F, CACNA1C, CACNB4, CACNA1S, CACNG1, CACNA1G, CACNA1E, CACNB3, CACNG8, CACNB1, CACNG3, CACNA1A, CACNG5, CACNA1D, CACNA2D4, CACNA2D2,
CACNA2D1

Ryanodine receptors (3):
- RYR1 (ryanodine receptor 1)
- RYR2 (ryanodine receptor 2)
- RYR3 (ryanodine receptor 3)

Inositol 1,4,5-triphosphate receptors (3):
- ITPR1 (inositol 1,4,5-trisphosphate receptor type 1)
- ITPR2 (inositol 1,4,5-trisphosphate receptor type 2)
- ITPR3 (inositol 1,4,5-trisphosphate receptor type 3)

Gene group: Calcium channels
A calcium channel is an ion channel which displays selective permeability to calcium ions. It is sometimes synonymous as voltage-dependent calcium channel, although there are also ligand-gated calcium channels.
Identifier: HGNC group 182
Parent terms: subgroup of Ion channels by channel type
Child terms with annotated genes: Cation channels sperm associated (CATSPER) (4); Two pore segment channels (TPCN) (2); Calcium voltage-gated channel subunits (CACN) (26); Ryanodine receptors (RYR) (3); Inositol 1,4,5-triphosphate receptors (ITPR) (3)
